Organism: Homo sapiens
Source: Enrichr library ENCODE and ChEA Consensus TFs from ChIP-X
Set type: target genes near binding peaks of a transcription factor in ChIP experiments

Genes (383):
ABCB6, ABHD2, ABLIM2, ACD, ACSL6, ACTL6B, ADCYAP1, AGPAT5, ALK, AMER3, ANK1, ANKHD1, ANKHD1-EIF4EBP3, ANKRD13B, ANKRD34C, ANXA5, AP3B2, ASPHD1, ATP6V0A1, ATP6V1B2, B9D1, BARHL1, BDNF, BEX1, BICDL1,
BPIFA4P, BRINP1, BSN, BSN-DT, BSX, C19orf73, CA10, CABP1, CACNA1B, CACNG2, CACNG3, CADPS, CALB1, CAMK2N2, CAMKV, CARMIL3, CARTPT, CASD1, CASKIN2, CDK5R1, CELF3, CELF4, CELF6, CELSR3, CEMIP,
CENPB, CEP15, CHAT, CHCHD4, CHGA, CHGB, CHPF, CHRNB2, CLEC10A, CLVS1, CMAS, CNGA3, CNRIP1, CNTN2, CNTNAP2, CNTNAP5, COL5A3, CPLX1, CPLX2, CPLX3, CPNE4, CPNE9, CRH, CRIP2, CRMP1,
CRTC1, CRYBA2, CTNNA2, CTXN2, CYB5R4, DAPK3, DBX1, DDX1, DDX25, DDX39B, DIABLO, DIRAS1, DISP2, DISP3, DNER, DNMT3A, DPH2, DPP10, DPYSL2, DPYSL4, DRD2, DRD3, DUT, DYNLL2, ECSIT,
ELAVL3, ELOVL2, EPC2, EPHA10, EXOSC3, FAM24A, FAM78B, FBLL1, FBXL15, FBXL16, FERD3L, FGD2, FGF12, FGF18, FSAF1, FSTL4, FSTL5, GABARAPL2, GABBR2, GABRA1, GABRD, GABRG2, GDAP1, GDAP1L1, GHSR,
GJA10, GJD2, GLRA1, GLRA2, GLRA3, GNG4, GNPAT, GOLGA7B, GPR158, GPR6, GPR78, GPRIN1, GPS2, GRIA2, GRIN1, GRIN3A, GRM1, GRM2, GRM4, GSX1, GUCY1A2, H1-4, H2BC5, HAUS7, HBA2,
HCN1, HCN2, HCN3, HDAC3, HES1, HES3, HHATL, HMGN2, HPCA, HRH3, HS3ST2, HTR1A, HTR5A, INA, INSM2, IPO13, JAK1, KCNB1, KCNC1, KCNC2, KCNH4, KCNH6, KCNH8, KCNK12, KCNK3,
KCNS2, KIAA0319L, KMT2A, KRT33A, KRT86, L1CAM, LHFPL4, LHFPL5, LHX3, LINC00485, LOC200726, LOC729911, LRIT2, LRP11, LRRC24, MANEAL, MAPK11, MAPK7, MAPK8IP1, MAPK8IP2, MARCHF11, MARCHF4, MATCAP1, MCEE, MGAT5B,
MIR1224, MIR124-2, MIR1253, MIR1257, MIR132, MIR184, MIR212, MIR4523, MIR7-3, MIR7-3HG, MMP24, MPHOSPH10, MTCL3, MYO1A, NABP2, NALF2, NCDN, NEFH, NEFM, NEUROD4, NIM1K, NMBR, NMNAT2, NMS, NPAS4,
NPDC1, NPPB, NR6A1, NRSN1, NRXN1, NSG2, NTSR2, NXPH1, NYAP2, OGDHL, OLFM3, OPRM1, OR1E1, OR1E2, OSER1, OTOP3, PAQR4, PARD6A, PAXBP1-AS1, PCDH8, PCLO, PCSK1, PCSK2, PDE6D, PEX5L,
PHF14, PHYHIPL, PIGH, PLA2G4C, PLBD2, PNMA2, PODXL2, POU4F2, POU4F3, PPFIA3, PPM1E, PPM1L, PRG3, PRLHR, PRMT8, PRUNE2, PSD, PTPRN, PTPRN2, PTPRR, PTPRT, PUS3, QSOX2, RAB37, RAB39A,
RAB3C, RBM45, RELL2, RESP18, REST, RIC3, RIMKLA, RIMS2, RNF13, RNF213, ROBO3, RPH3A, RTN2, RUNDC3A, RXFP3, SARM1, SCAMP5, SCAP, SCG2, SCG3, SCGN, SCHIP1, SCN2A, SCN3B, SCRT1,
SCRT2, SEC11C, SEC14L5, SEPHS1, SEZ6, SEZ6L, SEZ6L2, SF1, SKOR1, SLC17A6, SLC25A13, SLC35F1, SLC35F4, SLC35G2, SLC39A3, SLC68A1, SLC6A5, SLC7A14, SLC8A2, SLITRK1, SMPD3, SNAP25, SNTG1, SNX1, SPAG9,
SPIRE2, SRRM3, SRRM4, SST, ST8SIA3, STMN2, STMN3, STXBP5L, SVOP, SYN1, SYNDIG1L, SYNJ1, SYP, SYT14, SYT4, SYT5, SYT6, TAOK1, TAOK3, TBC1D30, TFRC, TIGD3, TKT, TMED2, TMEM121B,
TMEM145, TMEM151B, TMEM179, TMEM181, TMEM196, TMEM198, TMEM43, TNR, TPH2, TRIM67, TRIM9, TRIQK, TRMT61A, TRPC7, TSEN54, TTC9B, TTLL11, UCN, UNC13A, UNC80, VGF, VIP, VSTM2L, VSX1, VTRNA1-1,
VWC2L, XKR4, XKR7, YIF1A, ZNF579, ZNF655, ZSWIM5, ZSWIM8

Gene set: REST_ENCODE
